INSM1 (INSM transcriptional repressor 1)
Homo sapiens, ChEA3 tissue library, innate immunity

Content: genes co-expressed with the factor in samples of this tissue

Co-expressed genes (300):
PFKM ILDR2 ATRNL1 PPM1E CBX5 RAPGEF5 NKAIN2 KCNQ3 NSD2 NUCKS1 CSNK2A1 CKAP5 STAU2 CDK2AP1 PTPN11 KCTD3 PIK3R3 IGSF3 ADGRA3 CBX1 DAAM1 ADAM22 KIF21A KLHL4 WASF1
STK39 EML5 FOXP2 ELAVL2 POU4F1 HNRNPA2B1 ELAPOR2 HNRNPU B3GALNT1 RBFOX2 MAGI3 SMC3 TMTC4 PFN2 KDM1A ZNF608 MBOAT2 TNPO2 GPM6B SOX11 HES6 FHL1 CRACD ROBO1 MSL1
POU3F4 NEUROG2 POU3F2 GLRB ELOVL6 MEX3A KIF3A SEPTIN11 MAGEF1 NAP1L1 SACS ZIC1 ATP2B4 RUFY3 NHLH1 MAP6 ZBTB18 ERC2 PIP4K2B KLHL23 SOX1 ROBO2 SOBP DDAH1 RCOR2
AC011043.1 VANGL2 CASK HLTF PGAP1 LIMCH1 CEP97 GRIA4 ZFTA HMGN1 MAP4 CDH2 AUTS2 RCN2 CACNA2D1 DACH1 CNTN2 PCBP2 NFIA PTPRG ST8SIA1 DCX PRTFDC1 FZD3 TAGLN3
PHF21B RUNX1T1 SLC35F1 SOX9 KIAA1549L SLC25A4 USP22 NREP ABI2 PCDHB10 MAP2 DENND5B FNBP1L PPFIA2 GLI3 TFAP2B RGMB CTNND2 NEO1 TMEFF1 KAZN SHC3 SOX4 RFX4 FIBIN
CNTN1 MLLT11 SEMA6A LRIG1 SPTBN2 CNTN4 ADGRB3 ADD2 SNCAIP CSRNP3 DPP10 FSTL5 MATR3 LRRC4C CASD1 THSD7A MAPK10 SCHIP1 GOLGA2P10 NADK2 CADM4 PAK3 SPTBN1 MN1 RFX3
HTATSF1 GRIA3 PAX3 MAGI1 EBF2 TMEFF2 FAM171A1 KIF5A GAREM1 STMN1 CXADR NFIB KIAA0408 KALRN ZIC3 NHLH2 SMARCC2 CACHD1 MTCL1 SNAP91 SERTAD4 POU3F3 KLHL13 UNC5D TMEM47
TMEM178B DCC WNT3 LIX1L RELN CRISPLD1 DCLK2 PPP1R9A TCAF1 ASXL3 MID1 CHD3 NUDT11 TOP2B HNRNPR MARCKSL1 PCDH10 RP3-403A15.5 KIFAP3 HMGB1 NAP1L3 ADCY1 ID4 GCSH PTPRD
SGCE TUBB2B ANKRD50 NRG3 CHL1 ANK2 MYH10 PRKCI MMP16 ATP1A3 NMNAT2 NDRG4 ST8SIA2 PTN RCN1 ZIC2 AFDN PLEKHG1 LRRN1 MSI2 MYEF2 NCAN AP000275.65 HSDL1 DLG2
GPM6A FAT3 TSPAN6 FLRT3 NOVA2 SGCB NOVA1 AKAP6 DPYSL3 CD24 STOX2 IRX2 EFNB3 TENM4 PSIP1 CLVS2 BNIP3 ZNF536 NUDT3 HCN3 TJP1 PEG3 DCLK1 GNG2 TMEM14A
WNT7A CDK5R1 CLSTN1 RBFOX1 FEZ1 PARD3 ZIC4 EBF3 NPAS3 PPP2R2B PCDHB2 SCN3A DZIP1 ADGRL3 GRIA1 WNK3 CDO1 RAB3C FGF11 CADM3 ARHGAP21 CASTOR3P PNMA2 DYNC1LI2 MAP1B
NOL4 GPR161 MAP9 CNTNAP2 SYT11 DIRAS3 PLCH1 CADPS ENOX1 ADCYAP1 NAPB TOX3 ZNF532 NRXN1 KIF5C AP2B1 ZNF618 ZNF711 SIX2 SORBS1 EGLN1 SCRN1 NOS1AP YWHAZ IGFBPL1
